Organism: Gallus gallus
Source: Gene Ontology annotations
Aspect: cellular component
Evidence codes: IEA electronic annotation

Genes annotated directly (1):
- AP5Z1: part of, IEA

GO term: AP-5 adaptor complex
An AP-type membrane coat adaptor complex that in humans consists of beta5, zeta, mu5 and sigma5 subunits and is found associated with membranes in the endosomes; it is not clear whether AP-5 forms clathrin coats in vivo.
Identifier: GO:0044599
Synonyms: adaptor protein-5 adaptor complex
Parent terms: is a AP-type membrane coat adaptor complex
